# hsa-miR-4440

Organism: Homo sapiens
Source: DIANA-TarBase v9

Targets supported by HITS-CLIP (86):
ACTN4, ADD3, AGFG1, APLP2, ATP1A1, ATP1A3, ATP6V0E2, BCL2L13, C1QTNF4, C3orf80, COPA, COPG1, CPNE4, CPNE5, CUX1, DDAH1, DNAJC5, EDIL3, EEF1A2, EEF2, ELK1, ENSG00000251357, ENSG00000285505, ERBB4, ETV1,
FAR1, FBXW4, FKBP14, FKBP4, FKBP5, FSCN1, G3BP2, GABRB3, GATAD2A, GOLGA2, GPI, GPRC5B, GTPBP4, KCNA1, KCND3, KLHL18, LAMP1, LEMD3, LRRN1, MBD1, MIF, MOB3A, MT-ND4, NAA38, NDRG1,
NRXN3, PCDH17, PCP4, PEF1, PELP1, PHF21A, PI4KA, PLEKHA5, PLP1, PLXNA4, PRAG1, PROX1, PRRG1, PSMD4, PTCHD1, PTK2B, PTPRF, RAB5B, RBBP7, RCAN2, RIMS3, RPH3A, SIK3, SLCO4A1, SPTAN1,
STT3B, TBL1XR1, TEX2, TF, TPD52L1, VTA1, WWC3, YWHAB, ZNF148, ZNF687, ZRANB2

Targets supported by qCLASH (1):
MT-ND2
